Organism: Sus scrofa
Source: Gene Ontology annotations
Aspect: biological process
Evidence codes: IEA electronic annotation

Genes annotated directly (3):
- ADIPOQ (adiponectin, C1Q and collagen domain containing): involved in, IEA
- RARA (retinoic acid receptor alpha): involved in, IEA
- C1QC (complement C1q C chain): involved in, IEA

Further genes annotated to more specific terms (2):
- INPP5D (inositol polyphosphate-5-phosphatase D)
- TRIB1 (tribbles pseudokinase 1)

GO term: negative regulation of granulocyte differentiation
Any process that stops, prevents, or reduces the frequency, rate or extent of granulocyte differentiation.
Identifier: GO:0030853
Synonyms: down regulation of granulocyte differentiation; down-regulation of granulocyte differentiation; downregulation of granulocyte differentiation
Parent terms: is a negative regulation of myeloid leukocyte differentiation; is a regulation of granulocyte differentiation
Regulates: negatively regulates granulocyte differentiation
Child terms with annotated genes: negative regulation of neutrophil differentiation (2)
